Disease: palmoplantar keratoderma and congenital alopecia 1
Species: Rattus norvegicus
Database: Alliance of Genome Resources disease annotations
Description: An ectodermal dysplasia characterized by autosomal dominant inheritance of severe hyperkeratosis, congenital alopecia, and in some patients nail anomalies that has material basis in heterozygous mutation in GJA1 on 6q22.31.
Identifier: DOID:0111244
Synonyms: autosomal dominant palmoplantar hyperkeratosis and congenital alopecia; autosomal dominant palmoplantar keratoderma and congenital alopecia; keratoderma-hypotrichosis-leukonychia totalis syndrome; palmoplantar keratoderma and congenital alopecia, Stevanovic type; PPKCA1; PPK-CA, Stevanovic type
Parent terms: is a physical disorder; is a ectodermal dysplasia; is a Alopecia Congenita Keratosis Palmoplantaris
Evidence codes: IEA electronic annotation

Associated genes (1):
- Gja1 (gap junction protein, alpha 1): implicated via orthology, IEA based on GJA1 (Hsa)
